Factor: ELF3 (E74 like ETS transcription factor 3) (part 4 of 6)
Species: Homo sapiens
Database: GTRD 20.06
Method: at least one ChIP-seq meta-cluster of the factor in the promoter, -1000 to +100 bp from the transcription start site

Bound genes, continued:
ENSG00000260281 SLC27A1 SLC9A5 SPP1 EIF4E1B ENSG00000205464 AL353600.1 ASXL2 SNRPB2 SLC52A3 ENSG00000280177 HNRNPA3P12 THRB RFC4 TMED10 B3GNT6 ENSG00000237601 RPRD2 CYP4F11 AC104532.2 C12orf56 LOC124903567 BISPR AC027290.1 ILRUN
ENSG00000217801 ZNF850-DT MIR3178 ZNF354C CORO7 HIRIP3 PSMA5 AL355310.1 MIR3665 JRK LINC02130 ENSG00000272921 AC083900.1 PITHD1 NLE1 ZNF710 DHX16 SLC25A6 AP006623.1 ENSG00000266973 GAS2 SRP9 PPIC SAPCD1 INTS6-AS1
TLE1-DT NDUFA9 MYO15B RRS1 AGAP2-AS1 KIF1C GRK6 THEM5 MOAP1 SKAP2 AKR1C1 GNA12 MIR199B PDGFRA EXOSC9 RUSC1-AS1 C16orf54 CCDC74B DYRK2 MARK3 ENSG00000267530 ZBTB4 ENSG00000272980 PKHD1L1 ZNF317
CFAP119 RANBP6 ARMC5 WDR27 EEF1A1P45 KRT19P2 RNF115 ISM2 CLPSL2 SLC43A1 LINC00242 COMMD9 EHD4 TRAV9-2 RNU7-57P PMS2P4 ZCRB1 PLEKHG4 GATM CPSF6 CSF2RA PPP6R1 AC005921.2 ZER1 ENSG00000230555
METTL8 LINC01600 ENSG00000273084 TTC9C DHRS4L2 VAMP4 ENSG00000249359 EIF3I BBS10 LOC124902280 SNORD95 IRF2BP1 ENSG00000225650 CMTM7 MIR7156 MAP7 ZNF654 TRIM3 ECD PLD3 ENSG00000238166 IFI16 EIF3K ENSG00000279547 TRIM29
POMT2 CD44 DENR AC073046.1 ENSG00000227248 RER1 KRTAP4-2 NR2F1 MRPL14 ENSG00000240216 ENSG00000249209 FBXO43 UGT2A3 RAB17-DT DLST ZC3H10 ENSG00000267322 P3H1 ENSG00000243243 NABP1 NPHP1 MYO15A RNF25 ENSG00000237279 AC010997.3
LINGO1-AS1 RGMB-AS1 LINC01549 MSANTD3 CSTF3 ENSG00000266501 BST2 RNU4-1 FAM111A LIME1 BMERB1 DDX39B-AS1 LOC100507250 ZNF691 LAMA5 FBXO2 ENSG00000259577 ENSG00000258101 SCRT1 SLC2A8 PSD2-AS1 CFAP97P1 CEP164 NACA CENPA
CDKL1 OXR1 SAMD9L SPACA5 FAUP4 AC091820.2 CCDC163 STAG3L5P MAPK6-DT HYCC2 BTN2A3P ARG1 IFITM3 ZRSR2 DGKQ RNASE4 CINP TMEM45A SYPL1 LLPH DLG2 ENSG00000260678 AZIN1 LAMTOR2 AURKA
ENSG00000273654 BCS1L RASA1 NUTM2A-AS1 PTGER3 COCH WDR33 AL033384.1 NPFFR2 ENSG00000248585 HEBP2 SAPCD2 MAML2 ENSG00000151327 G6PC3 ARHGAP31 STN1 KCNAB2 MIR4734 LONRF1 MISO1 MAP2K4P1 DNAH2 AC006357.1 TSLIG3C
TFRC NXN SHTN1 ERICH6-AS1 ENSG00000276470 TMEM126B UXS1 IQGAP3 PARP14 AL138767.1 ENSG00000250247 NUDT18 AVL9 ENSG00000223635 AURKB DLG5 LAMTOR3 STRAP ENSG00000223797 ENSG00000253543 CHMP2B CELF5 ISCA2 BAHD1 LOC105373888
DUSP3 UMAD1 EEPD1 WDR6 KPNA7 SLC6A14 KBTBD4 MAN2A1 ADGRL2 RILP CACUL1 ZBTB14 CCDC82 PSAPL1 MFAP3 RPL21P49 SLC25A4 AC009159.1 FBXO25 MIR550B1 AC231533.1 ABALON LINC01852 HOXB2 HSPA4
ITFG2 CD300A CD164 FOXA2 SCG3 CIAO3 HAPSTR1 ENSG00000254610 SNORA18 PIGS EOMES PTBP3 PTPN23-DT ENSG00000203706 HAPLN3 AARSD1 YWHAE INSIG1-DT ENSG00000281613 LY6K GCNT2P1 UTP25 FAN1 AC010634.1 ENSG00000231188
CNOT4 SDHAF1 AC026765.2 SEPTIN2 AL358333.3 LAMC2 EMC10 MGST1 ABCD4 MRPL3 POLR2B LIN7C IGSF23 COIL BTG3-AS1 ZRANB2-DT RN7SL30P FAM177B NSMAF AC114956.1 METTL16 UHRF2 FBN3 SCAMP5 RNU2-37P
CCDC34 TYW3 ENSG00000237138 EIF4E3 AC097532.2 POLD1 ENSG00000248807 LRRC14 SLC66A1LP CDYL LPAR6 ARHGAP9 B3GALNT1 ZNF236 PYGO1 KCNK1 ANKRD20A5P ENSG00000271099 NECAP1 UBA7 CASP8AP2 RNU6-712P RPL23AP85 HEXIM1 LNP1
ENSG00000271119 SLC22A15 FAM133B LRMDA RN7SKP111 ZNF101 PLPP3 CEP76 HSPH1 TNK2 ZNF501 NTN1 ENSG00000278951 ERCC6L2-AS1 SDR16C5 SYVN1 ZNF684 MYBL2 FADS1 CHRNA1 ENSG00000258620 CHRD ZFP91 FAXDC2 LMBR1
EXOC6B AL137802.2 DSCR8 PHF11 GOT1-DT AC005779.2 ZNF613 TEX38 TPCN1 PPP4R1 SEC24C RUSC1 TMEM219 ALDH3B2 PLA1A RASL12 IMP4 FKTN TRAF4 NDUFAF3 MOCOS ERC1 TTLL12 GREB1L AQP8
HS1BP3-IT1 HNRNPA1 ENSG00000249014 PGAP6 ENSG00000124224 CTNNBIP1 ENSG00000276805 NUP93 SAA2-SAA4 CHD7 ENTPD8 TRAV32 SEC63 GVQW3 CCNI AP003064.1 AC009148.1 MRPL34 SH3RF1 TRIM25 BET1 CATSPERG TUBB ENSG00000225365 GTF2A1
DTWD2 CCDC137 RPS15 ENSG00000234688 PRICKLE2 CAMK1 DLL4 UGT2B15 LINC01968 ENSG00000251639 PREPL GJD3 ZNF385A PLXDC2 ENSG00000229892 LOC105274304 TRIM59-IFT80 OSBPL1A LINC03009 CAPN10 FAM156A MIR4437 JAM2 FITM1 FOS
NFE2L1 NSMCE3 LCMT1-AS1 ATF7IP ENSG00000253852 ENSG00000283352 TBL1X DGCR6L WDR35-DT AC073957.1 SLC60A2 HIVEP1 SYTL1 ZNHIT1 CCDC97 LINC02008 DPM3 PICK1 ENSG00000279840 MST1R DNAH7 ENSG00000273106 SUMO1 CHST6 AC097639.1
JPT2 MIR6080 NIFK-AS1 ENSG00000275468 GLDC NAPSA DNMT3A KLHL24 CTCF CAMSAP3 ZNF280B ARV1 ENSG00000279409 ZNF556 FIGNL1 SNAPC1 USP47 MLLT1 PLA2R1 ARHGEF18 PSEN2 RNU5E-4P ONECUT2 AL139420.2 TMPRSS9
ENSG00000250508 RPEL1 CBR4 LINC01204 ENSG00000215380 INTS1 MIR5696 ANKRD13A MED31 SMYD1 TP53BP1 IPO13 RNVU1-31 TAT-AS1 CDK9 NXT1 MINDY2 TMX2 SLC35B1 TBC1D2B ITIH5 VPS72 LINC01623 RNF169 ALDOA
FAM86B1 KCNC3 ABRAXAS2 CKS2 GIPC2 TNS2-AS1 FBXO28 RAB35 ENSG00000283590 AC111152.2 WDFY3-AS2 RPL4 TIPE2 LINC01252 C19orf12 ZNF581 SFTPD PGAM5 NYNRIN LOC101927702 ENSG00000224614 SFT2D3 MIDEAS-AS1 NUP160 ENSG00000222438
SMTN DCST2 GPR183 STAG3 RNU6-559P KMT5B RABGEF1 CMTM3 ENSG00000229970 DRC7 SFT2D2 ENSG00000219993 MOV10L1 MNT ENSG00000270090 LINC02387 VPS4B HMGN1P33 UBAP1L MAMSTR AC051619.6 ENSG00000271991 KRTCAP3 HES6 GPATCH2L
SORBS2 RPL17-C18orf32 CMPK2 GNE ENSG00000237265 KLHL20 TCP1 ESRRA PAQR9 ENSG00000267173 ENSG00000230124 ENSG00000268510 ENSG00000251537 TMEM177 GALK1 CLNK LTN1 PIGT BCL2A1 FAM86KP BCRP8 MRPL47 CCDC110 EDRF1 CCT8
ENSG00000258982 FFAR2 JARID2 LLGL2 ENSG00000225402 ENSG00000277502 PUF60 NUP98 ENSG00000234784 USO1 TAS1R1 ABCF1 PGS1 PTPRG PEAR1 EFCAB11 MIR4783 SENP6 SENCR OSBPL8 RNA5SP111 ENSG00000273015 POLR2J3-UPK3BL2 ITPR1-DT INO80
CCNJ ZHX3 BABAM2 AL138831.2 SREBF1 DIS3L-AS1 MYBPC1 SCPEP1 H2BC18 TRIM26 MIR567 LOC112268032 TSPAN15 DYRK3-AS1 ABI3 KANTR ENSG00000220412 NPHP3 RNF38 VTI1B DMBT1 BLOC1S1 RBM4B AC092171.4 ENSG00000217897
XRCC2 POU2F3 STC2 RPS6KL1 TSSK3 TEC MADCAM1 ENSG00000224441 C2orf72 REPIN1 WDR24 VTI1A BX323046.1 ENSG00000227492 NDUFAF8 RTCA MMP8 CRIP2 ODC1 ACTR8 MIR5702 AC103724.3 ENSG00000260093 SLC39A2 SBF2
ENSG00000273998 INTS7 ENSG00000259899 PRSS35 EXD1 TRO HAUS7 ENSG00000184012 JMJD8 ENSG00000227910 ENSG00000273272 TMSB4X AC010913.1 SNORD14E SUCLG2-DT ANKS3 C19orf48P AC096669.1 VDAC2 PHC1 TSPAN12 WDR86-AS1 DMAC2 TSPAN17 ZSCAN29
DDX52 POLR2C RNU6-380P LINC02982 AC084125.1 ENSG00000248538 SERP1 ENSG00000130703 MTHFD1 NFKBID ENPP3 ENSG00000217094 HERC5 BAG5 IFT80 PSMB4 FOXL2NB SLC66A3 MAPK7 HHAT PFN1 EDRF1-DT ENSG00000259753 ENSG00000111850 CKS1B
LOC105369167 NRBF2 ZNF331 LOC107985535 SRP72 ATXN2 BCL2L14 GRINA FZD3 SLC30A6 SLC22A4 PDCD2L AL121906.1 TRIB3 NCBP2AS2 PPP1R1B BRWD1 SIN3B RPL23AP8 AC091133.3 OLAH AL020994.3 USP30 CLIC4 EPSTI1
DNAH10 CNOT7 ANKRD52 POLL TXNIP TLE5 LRP6 OTUD7A SFXN1 AC005154.4 BLACAT1 PGM2 ANAPC13 ILF3 KIF5B GLI1 PCDH10-DT AL121820.2 FAHD2A LUC7L CACFD1 ENSG00000264538 ZFP37 CYP4X1 HLCS
AL139099.1 PLSCR4 RAP2C-AS1 EVI2A PTMA AKNA LINC01093 ZNF529-AS1 AL627171.1 ENSG00000280417 ASL C2CD3 ALPK2 ENSG00000248528 SLC34A2 ENSG00000259022 AP001107.5 ENSG00000224358 ENSG00000225173 SHISA4 TPMT BAZ2B CFI GNAQ MIR5091
MIR4307HG LOC105376805 STX19 MTERF2 NT5E CEP83-DT RARA RNU6-1160P CALD1 LOC730098 TBC1D8B TUBGCP3 ATP6V1B2 WARS2-AS1 MTFR2 RNU5D-1 NOLC1 ZCCHC8 MRPL51 PRSS3 CHRNB2 MT-ATP8 PFAS BICRAL SAMSN1
KRABD4 SLC35A2 CD99L2 WDTC1 PARP12 RBL1 SMC1B ENSG00000238150 ENSG00000277035 BET1L ENSG00000255507 S100P SMAD6 TOPORS PLA2G4E-AS1 UBXN7 LINC01342 CRMP1 AC100778.1 LINC02882 RPL31P25 ATP10A C1orf52 QPRT PCSK7
NKX3-1 PRMT1 ATG3 CDCP1 MIR3148 RUNDC1 TCIRG1 LINC01012 SMARCAD1 MAPKAPK3 ENSG00000281010 AL357314.1 LINC02274 CAP1P2 GSTZ1 LOC124901990 ENSG00000259687 LINC01216 ENSG00000228348 PXMP2 LGR4-AS1 CASP5 HPF1 ENSG00000260851 SAR1B
PITPNC1 KPNA3 ADNP-AS1 C4orf51 Z93930.3 AL357140.2 MIR4526 CTSO GTF2IP9 SMIM20 ENSG00000235911 TUBGCP5 LINC03011 TMEM14A GATAD1 LGALS8-AS1 CSHL1 FUNDC1 BPIFA4P ODAD1 QTRT2 AP1G1 AC012615.5 CCDC134 TRIM24
GMIP WDR19 NECAP2 KNL1 DYNC2I1 EXOSC1 ENSG00000239969 SGK1 PRKAA2 TATDN3 ALKBH8 SNAI3-AS1 ENSG00000243276 ENSG00000240513 ME2 SLIT2 AC068025.1 CDV3 FAM169A H2BC20P ADO AP003174.1 ENSG00000224680 RNA5SP333 COX10-DT
TMEM60 SAV1 TMEM184A EPB41L2 LINC02518 C1D ENSG00000114374 TP53TG5 CST5 ENOX2 XRCC1 AC087239.1 ENSG00000279444 SNAP29 TMPRSS6 ENSG00000267261 ZBTB7A TRBV30 RRAS2 BIRC5 TSPAN10 IFNLR1 GCSH LINC00467 DCAF7
FBXO4 XK AC131254.2 PTPN6 RBMY2JP ENSG00000271938 AL449423.1 ENSG00000259348 AC015819.2 AC006146.1 SS18 IREB2 BTG3 ANKS4B RAB3IP-DT CCDC146 KCNT1 CDX2 TRNT1 BRD3 AL391097.2 CASP1 TTLL11-IT1 LAX1 ZNF511
U47924.2 RAMP2 PDK1 DIMT1 TBPL1 ENSG00000236894 ENSG00000248161 GPATCH3 TMEM97P1 NCK1-DT ATG9A QKI LOC102724023 ZFAND2A-DT IL1RAPL2 SAMD9 AP1B1 NOMO3 AUTS2 TMEM106A SLMAP QPCTL APOBEC3C UGGT1 ARID5B
AC009560.1 MIR205HG RPN2 LARS1 RTRAF TRPM4 TLK2 CCDC88C PIP4K2C JDP2 PHGDH CHAC2 TMEM78 TBCCD1 NRN1L EXOC3L1 GTF2IRD2B LSM12 TMEM214 NACC2 CARS2 PLAUR NHERF1 ENSG00000249564 PDLIM2
AC084116.1 SH3BP1 AC013472.2 RNF215 MERTK SRGAP2 TGM5 ZMYM3 ENSG00000250522 MUC20 LYPD1 BTBD16 PLA2G4A NQO1-AS1 TBC1D22B TMEM50A SLU7 PBLD RNU7-90P TJP2 ASXL1 STAT4 CEP104 TP53INP1 CLPTM1L
CNPY2 LNPEP NUDT5 FAM174A-DT MT-TY BRD2 BMS1P4 LYNX1 CEBPG AC009097.4 ST6GALNAC4 UCHL5 CHLSN VPS35L ENSG00000260213 ACSL5 AL132711.1 PJA1 RNA5SP146 BMP3 PSMD1 ZNF169 CTB-30L5.1 N4BP2L2 HAS3
AC006460.1 LAMB1 ACLY AFG1L DOLK ISM1 SULT6B1 CTSC AC096772.1 HELZ AL133551.1 SLC37A2 NCAPH ZNF850 RBM6 USP37 AC009509.2 ZNF880 HP TNKS ENSG00000268744 KCTD5 RPL7 RPL37P12 ACOX1
SPIN2B BUB1 ENSG00000260282 GMPS SLC35E3 ENSG00000227671 NCOA1 AC009087.1 FAM168B ENSG00000230530 SLEAR AC010907.2 DSPP LEMD2 HACD1 TIMP2 TEX261 PITRM1 CRIPT KPNA2 ENSG00000271573 CCNB1 EMC1 USP6NL-AS1 MIR320A
PAQR3 ENSG00000259910 MGAT5 RPS7 CRBN CROCCP2 CES2 PCDHA8 XRCC3 SOWAHC ZDHHC5 PDXDC1 ENSG00000231547 G3BP1 ENSG00000206976 DNAJC24 DGUOK-AS1 RTEL1 FIG4 AC005618.1 ENSG00000236514 MAPKAPK5-AS1 TAPBP RHOG MRFAP1
ENSG00000230482 TMEM242 CHSY1 ABCC10 ZNF487 CEP120 ENSG00000228933 ENSG00000237361 STKLD1 SLC5A6 ENSG00000226386 TMEM62 SLC25A24 RRP1B ENSG00000254791 CERT1 ENSG00000278987 OVOL2 ZNF326 DSN1 ENSG00000214433 MRPL39 ENSG00000232445 GAB1 ZDHHC18
AC104521.1 RPS8 AC239799.1 AC091814.1 NPY2R MORF4L1 FAM9B SNX9 UNC13D TBX3 MYPN HACE1 PTGR1 CCN2 NT5C2 CITED1 PI4K2A ARHGAP42 CHD8 SLC4A7 ITPKB ZC3H15 ZNF529 MXI1 GPR37
ZMAT5 AL596094.1 RNVU1-32 NPR1 RNU6-672P PACRG ANKRD20A18P MIR4521 LINC00680 SEPTIN4 CMTM8 DFFB PALS1 SUPT4H1 GANAB COX17 HRC MAP3K2 IGLV6-57 CNIH1 TRIM50 ENSG00000228966 CD46 LHX1 TOMM70
NPIPB2 FBXO24 AASS ENSG00000261220 PDSS1 MARCHF7 SLC27A5 ENSG00000230955 CELF6 SORL1-AS1 C6orf89 CPNE8 ARHGEF2-AS2 NUDC IKBKG MAF1 PCDHGC3 SLC20A2 EIF2AP3 ZNF594 GGCTP1 CLEC4OP LYRM9 TXLNA ZNF559-ZNF177
SMCO4 ARL6IP6 LTBP4 ENSG00000182621 MIR3622B ZSCAN30 PPA2 AC079313.2 CLBA1 LOC124900322 GRAMD4 XYLT1 HNRNPD LOH12CR2 AC009950.1 HSPA2 HOXA9 RHPN1 AKAP2 EXOC5 TSEN15 TRAV8-6 CLDN14-AS1 BDKRB2 TRMT10BP1
LOC124900399 NUP62CL CDC16 PPARG DAP RIPOR1 METTL2A RNU6-1106P AP001267.4 IQCH ENSG00000279320 PAPSS2 CCNK KCNMB3 HEY2 PRRT3-AS1 FN1 ERI1 ENSG00000231113 VPS37B CTDP1 C3orf49 ARHGAP11B-DT LOC101929494 RIMKLB
SHMT1 AC025437.4 EXOC2 POLR3K DMXL1 RNF166 RNA5SP284 SLC19A3 ENSG00000176933 CEACAM6 MNMIP1 ZZEF1 AKIRIN1 RALY MLH3 ENSG00000266997 LINC02410 CYREN DPY19L4 SLC39A14 GPR157 RPS27 C19orf44 OSTCP2 KMT2E
CGRRF1 RPL5P30 AC009961.1 NEPRO-AS1 CCHCR1 AL031848.1 TLR4 HTATSF1 TSPAN19 SLC38A9 DCXR-DT FILIP1 CHRAC1 ATP6V0E1P1 SAXO4 NET1 ZNF358 ANGPTL4 RN7SL1 LURAP1L-AS1 AC026202.3 ITGA2B ORAI3 ENSG00000282840 RASGRF1
NABP2 GOLGA8M RNF5 AC011990.1 RAB11A TPT1P3 NRSN2 IFNGR1 TIGD7 AC100793.2 SNX16 C1S ENSG00000273189 PPM1G TIMM13 GOLGA8A CCDC92 ZBTB12 CHP1 ENSG00000196096 NBPF1 LMAN1 KIFAP3 SFMBT1 KLK10
POC1A LYPLAL1 FAM193A CDIP1 C1RL ENSG00000232118 CDK7 AC012506.2 LRRFIP1 TM2D1 SLC18B1 WDR54 LINC01444 RNF14 TNIK LYPLA2 AFF4 TANGO2 HPD ENSG00000260000 ACY3 ENAM EMC1-AS1 LOC124902108 AC025271.3
TRIM11 BAHCC1 CHKB-DT CXCR2 NUDT16L2P BABAM1 GLRX2 MTRFR PYGO2 AP2S1 GNPTAB GLUD1P2 SUGT1 ENSG00000249069 EPN3 LOC389602 ENSG00000250264 ZNF551 RDH14 GHR TPRA1 NIP7 SLC25A25 CFAP418-AS1 CHRNA7
MMP11 LOXL1-AS1 NXPE2 ZFYVE26 ACP3 PTK7 PPIAP68 NDE1P2 AC069185.1 SLC16A4 ENSG00000246334 REX1BD ENSG00000253582 AC022144.1 ZMIZ1-AS1 BBLN TEF PEDS1-UBE2V1 ENSG00000119812 ACTR1B GZF1 ENSG00000228750 HLA-DRA TEAD4 ENSG00000247199
AC133550.3 ENSG00000270876 AC005014.2 TUBA1C TDP1 ENSG00000225720 SSH2 ENSG00000229143 ENSG00000262879 ASNSD1 SLC38A4-AS1 ABCB8 HSD17B4 AC010487.3 SEMA7A CC2D2A THAP5 ENSG00000279300 MICAL2 EMC8 MIR3189 MAP3K14 MRGBP DOT1L TTLL13
ZSCAN2 CFAP20 ENSG00000215154 GRAMD1C AL122023.1 ENSG00000236021 HS3ST5 LOC100132857 RUMY1 TMEM41A SLC68A2P PRMT5-DT CXCL8 NME6 AC096736.1 TMEM139 ENSG00000238224 ENSG00000272476 ABHD6 RBP4 SDC4 NUDCD3 MIR9-3HG MPHOSPH6 H3C1
LOC124900291 LLPH-DT LRRC61 GPBP1L1 ANAPC15 AL161669.1 CXADR LOC105370061 TEN1 AC078880.1 ENSG00000231566 RRAS ENSG00000280265 ENSG00000220347 ZNF419 PHKG2 ATP5MF-PTCD1 GPRC5C ZNF599 TWSG1 HPS3 PLSCR2 FBXO45 PRPF6 BMS1P4-AGAP5
GDAP1 DQX1 EID2B PEX16 MIR2117HG GCM1 TGFA TALDO1 UCK1 SAP30BP-AS1 RNU6-1300P SEPTIN7P1 NOS3 GLUL MUC5AC LAMB2 PHF8 BTBD8 HASPIN TNRC18 AC018553.2 ENSG00000280186 SLCO3A1 DUSP11 HSPBAP1
TMC5 NFKBIZ RPS4XP16 SNORA73B AL513211.1 USP32P1 KIF9 AL118558.3 ENSG00000261514 CDH24 BTBD7 YAP1 LRP2BP ELP3 ENSG00000259375 AC090539.1 ALG10B ENSG00000232480 ASPDH ENSG00000281126 CCDC12 GPAT4 RNU7-20P NINJ2 ENSG00000225506
PRODHLP PTPRN SMPD2 ACSL4 PALM CCDC38 GPR107 CARD8-AS1 ENSG00000214900 FBXL4 CGAS HID1 MIR4530 UBE2F RPS2 CA13 LINC02093 ENSG00000273674 HECW1 RAB35-AS1 RPL23AP5 SAR1A RAD9B ZBTB47 SAP30-DT
AC004522.3 ABCD1 MIR5588 SNTB1-AS2 MTFMT PLAC9 ENSG00000229539 MSANTD2 HS1BP3 TFAP2E-AS1 ARPP19 ZNF30 CLDND1 L29074.1 PRKY RNVU1-22 PRKAB1-AS1 TM4SF5 SNORA26 ENSG00000233081 LMAN1L SULT1B1 AC090844.2 ENSG00000270811 ZDHHC17
MED10 SLC25A15 TSNAX EAPP SNRPA1 ETV1 RNU6-560P MIR145 UMODL1 ENSG00000228002 ZNF611 LINC03019 MOK TTI2 ZNF587B CRYBB2P1 RNU7-8P ANKS1A LINC01644 ACSBG2 LMO7 ENSG00000258325 DNPH1 E2F1 MFN2
ENSG00000254596 FAM43A FGD6 DAP-DT LOC100421087 XDH ENSG00000261348 ENSG00000237073 RPL23A AC005482.1 RPL8P5 AC083843.2 AC104695.4 RNA5SP442 RAB4A-AS1 HDAC11-AS1 ENSG00000256028 FPGS TRABD LOC105376060 DCTN1 ATP6V1G2-DDX39B IL4R POLR2K TIGIT
VWCE NAT1 FNTA LOC102723834 WASHC4 TFAM AL355297.2 AAGAB SLC41A2 TARS1 SGPL1 TUBG1 GAPLINC WDR3 ENSG00000233975 FARS2 MAP7D3 RN7SL37P KXD1 ZIC1 ENSG00000267278 RPL12P3 GALNT4 RUSF1 LINC00113
OPA3 PCYT1A PYCR2 AC011601.1 RSL24D1 ENSG00000254363 ADCY4 SLC35D1 ATP6V0C GTF2H3 SLC2A4 SNX10-AS1 SIRT2 ENSG00000280151 AC068790.6 APTX BBOX1 PLEC AC080013.5 BBC3 ENSG00000137843 MIR30D ARL14 CUEDC1 AL022157.1
LOC100128993 NDRG1 ENSG00000275613 NCK1 CEP57 ENSG00000140650 MYZAP GALNT7 ATXN7L1 AMIGO3 PPAT DHX40 ERICH6 AC008676.1 MTHFR ZNF717 HOXA-AS3 AL451042.1 SETD1B ENSG00000250602 PAQR8 MITD1 S100A11 KIAA1671 HMOX1
ZNF446 CTNND1 TBC1D8-AS1 TXLNG RHOT2 CHCHD6 CHD2 AC099681.2 APOBEC3A EEFSEC UBR1 PIK3CA-DT ABTB2 MIR802 AC013762.1 SOX9 ATP2C2 LOC107984851 SNRPG NEURL3 MIS18A ZNF726 ATP6V0D1 ENSG00000275414 ENSG00000280129
BLOC1S3 ACER2 KPNA1 LOC105370047 ANO6 KCNS1 AC096921.2 H2AC8 CEP128 INF2 ENSG00000267265 RPL23AP66 CIRBP ZSCAN16-AS1 E4F1 MTF1 EMSY-DT CFAP418 GPR156 OTULIN MZT2A ELOF1 LRRIQ1 SCAT1 S100A14
CROCC INVS PDCD2 PRSS27 DDX4 RNU12 ENSG00000259238 DLG3 LOC124900516 TBC1D3P7 FBXO44 ETS2 ENSG00000259080 AL445123.1 ENSG00000255790 MX2 CADPS2 PDXK CORO1A ITIH4 MIR3976HG LINC01117 AMMECR1L CUL7 ENSG00000260927
ENSG00000277040 CLEC2B RNU6-1251P MYO5B ADH1C MUC4 CFAP44 UFC1 ABL2 ENSG00000283580 CLIC2 UBE2Z SMG1P5 RPL26P8 ENSG00000223899 MIR6165 OR7A5 PLA2G4C MBD3 MATN1-AS1 AKNAD1 DCTPP1 ILDR1 RNA5SP19 ENSG00000268669
PGAP3 DAPK1 NLRC4 SPATC1L ZC3H7B CLIP2 MEN1 CPB1 NAGK GNAI2 IGF2BP3 BORCS8 EFCAB8 AOC1 ZNF415 ENSG00000283208 CRPP1 MIR5708 HDAC10 NKX2-1 MRPL38 PLOD1 AC012368.1 ENSG00000223866 ENSG00000283549
BDP1 HSPA1A MED24 KLF5 ZNF785 NOP53 PDE6B MIF4GD ENSG00000255397 YBX3 PPM1K-DT ENSG00000167774 SELPLG TDP2 SHF ZNF564 OXSM CPVL AC011611.2 BAZ2A AC243571.2 ENSG00000260526 STING1 PRSS23 MPP1
AC009269.5 ENSG00000233672 YJU2B ENSG00000254929 ENSG00000235354 AP004609.3 TSACC SNHG17 ZNF561-AS1 H4C16 MAU2 SETD6 CFP DLGAP4-AS1 ARFGEF2 ENSG00000276015 TMEM135 ENSG00000248740 ENSG00000227014 AL354861.3 SVOP SERTAD3-AS1 NPPB LINC01144 SCAF8
ZNF823 MPZL1 ENSG00000255835 ENSG00000260572 ENSG00000279602 NDRG4 GLIS2-AS1 TBC1D24 DEPDC7 RASGRP1 ENSG00000254552 RPL41 ENSG00000241990 HADH PIGB FGB GOLGA4 CRAT CRISP3 RPS6KA1 MIR6876 C11orf98 AC135050.5 STX7 MATK
ENSG00000279865 TAFA2 ENSG00000186369 IL6R BBS4 PWP1 PHLDA2 ETF1 ALOXE3 GNS ENSG00000279286 DHPS SERPINH1 ZNG1A SACK1A KLHL25 NECTIN3 MADD RNF216P1 AP001625.2 VPS13A RIBC2 CDCA7 ENSG00000279198 AVEN
LINC03050 RNU6-1055P CNOT2 TNNI3K KLHL9 IL33R AC126696.1 RANBP3-DT MIR6821 TSEN54 LINC01315 ZNF383 STRIP1 KRT18 SAMD4A KCTD14 SNHG25 ZNF14 DIAPH2-AS1 SIAH1 CEP192 NUDCD2 AL157400.5 INPP4A ZNF638
RNVU1-7 B3GALT9 GNA13 HNRNPH2 MOB1AP1 LRRC52-AS1 PIGW LINC01271 ENSG00000272562 PCBP1-AS1 SETDB2 BCKDHB FOXL2 UBAP2L SYT1 AC104472.1 CYB5R4 NSMF AP003128.1 EXT2 ENSG00000226773 CRLF3 ENSG00000253695 LINC03064 PDLIM3
USP8 HDAC2 U2SURP-AS1 PAPSS1 CA5B CD6 SPMIP4 AC025766.1 PSMD7-DT AL355001.2 GDPGP1 DDX39A ZNF302 LOC100128362 ENSG00000255966 IFTAP RFX5 RN7SL496P BRWD3 WWP2 RAD17 LOC729732 ELOVL6 HMCN2 GRPEL1
HDHD3 DIDO1 ZNF416 SUGT1P3 TANK ENSG00000257129 MCRIP1 ZNF668 MRPL50 C1orf74 BCAT2 MIR548AW ENSG00000267416 TRIR AC063962.1 AL133396.2 TTC9-DT C8B RNF213 LOC100507562 MKNK2 ENSG00000248925 ZFP69B RNF180 ARNT
CRB3 RNF150 TBL2 PDE4A ENSG00000278922 TMEM259 AC005614.1 ENSG00000246560 AC099541.1 ENSG00000197182 SLC12A9-AS1 LIPT1 PDPR ADCY3 ACOT1 USP4 ABCB6 PDXDC2P-NPIPB14P GBX2-AS1 NHLRC1 PTBP2 DOK5 TTLL3 AL390066.1 AC068389.2
HIF1A-AS3 PELO ENSG00000111671 LCP1 STRN PPP1R12C APOO OSBP2 ENSG00000213118 THAP4 PDE4DIPP6 ZSWIM8 MATN2 TTC17 DSCC1 AL445074.1 JAKMIP2-AS1 GLRX5 ELMO2 XYLB AL590133.1 COX5B MCCC1 MIPEP MIR760
ZNF606-AS1 ZDHHC16 DOCK1 SELENOOLP STAMBP RNASEH1 SEPTIN7P2 ENSG00000270868 MISP TMEM101 TMED3 ARL15 CPSF1 LINC00941 VAV2 CIZ1 PRSS16 ENTPD7 MARCHF6 CATIP-AS1 WDR45B ENSG00000231310 TTC39C-AS1 DIAPH3-AS1 NCSTN
RANGAP1 TNFRSF11B ENSG00000253615 ZNF766 TRAM1L1 P2RY6 ARL6 AP003306.1 EXTL2 IRAG1-AS1 FZD1 ISX LOC124902453 ST6GALNAC1 AGTR1 TPK1 MIR4733 PEX11A ATF6-DT EDC3 TUBAL3 PITPNA-AS1 MSR1 ENSG00000240868 TTLL9
MIEF1 GTF2H5 ENSG00000260608 SHLD2 FHDC1 PSME3IP1 KTN1-AS1 FNBP1L TRIM34 SNN SNORD42B ANXA10 ENSG00000235214 MBP AC025822.2 RIF1 FANK1 ZNF34 ELOVL1 SNRPA STK4-DT RIBC1 RASSF3-AS1 TNNC2 UTP11
HSBP1L1 ABHD18 KCTD10 ARHGEF4 NSMCE2 COG5 TMED8 ZNF138 DNAL4 IL36RN NODAL SAP18P1 MIR15B SEPTIN7 SLFN12 RRM1 VSTM2L WBP2 UBOX5 SEPTIN7P9 PTGES3L TRIB1 NDEL1 FSIP2 ACTR6
HNRNPUL2 ENSG00000237074 RMND1 SLC25A1 RN7SL672P THAP10 HCG9 STARD4 GABARAP PTP4A1 MIR210HG ARAP3 MTCH1 AC002470.1 CSGALNACT1-AS1 AKAP6 ENSG00000255136 TRIM46 ERMAP NDUFA11 MIR4466 ZNF44 SLC25A33 CMTR1 TICAM1
AC012508.2 LINC00929 ENSG00000270507 TFDP3 THSD4 ACCS MIR762HG MEGF9 ZNF517 WWC2-AS2 AC139149.1 ANKRD23 FAM131A SPTY2D1 RAB40C IK PDE3A RAB14 TIPARP ENSG00000276141 SCNN1D ABLIM2 ZNF140 IL18R1 ZNF19
NANOS1 IFT88 HACL1 SNX6 SULT2A1 U8 CLK1 CAVIN2 HSPB9 GUCY1B2 ENSG00000213761 TAF5L ENSG00000279691 WASHC3 UCKL1 GAS2L1 MRPL54 ENSG00000279283 GEN1 NSUN5 LOC124900268 AAR2 ENSG00000259279 ARHGEF28 PSME4
FRS3 ENSG00000277496 SYT4 AC005332.1 BIRC2 SMPD4BP APOB SPPL2A PAX8 TBK1 RYR2 ENSG00000271855 POMP NUBP1 NBPF26 GTF2H1 RNVU1-4 ZBTB2 ZFAND4 CHST9 RPS27P30 ZKSCAN1 TBC1D1 FLRT3 ERCC3
RAP1A ENSG00000273472 ZNF791 CATSPERB RNU6-369P TTF1 AC116025.2 IPO9-AS1 NALCN-AS1 LINC02614 CTNNB1 C16orf95 LINC00974 ABR TRAK2 PSME1 SUV39H2 KCNN3 RNU6-495P LOC115308161 SMG5 INTS2 AC103563.2 ORMDL2 TAOK3
GON7 MCCC2 MRPL55 IPO4 CXCL16 CCDC149 ANAPC1 C9orf85 MIR17HG TECPR1 ENSG00000274322 ENSG00000204860 AC008655.2 MYO18A AC068672.1 DIXDC1 UBE2C ETNK1 MPP3 CDK10 ENSG00000277981 RN7SKP193 CLSTN3 OTUD7B PIGL
ENSG00000247993 ENSG00000232504 BAZ2B-AS1 POLR2D CYP2C18 ENSG00000261427 KANSL1L SRP19 ENOPH1 ENSG00000277269 ENSG00000237797 CEP131 TSC1 SNORA30B NPDC1 ZNF232-AS1 ATP2A3 RNU5B-1 HAUS3 FHL3 P3H3 NR1H3 ENSG00000233246 OGA HTR1A
TSGA10IP VMA21 CLN8 ENSG00000238279 AC092295.1 DROSHA MTMR4 TEX55 FLNC-AS1 KCTD2 AC079305.3 FBXO6 MNS1 GLT8D1 AL391069.3 ENSG00000250770 AC004053.1 CD59 HUS1 PTAFR CDC42SE2 LINC02458 PREX1 NAXD-AS1 AC005256.1
TUBA1B NEK6 BRF2 AP002761.2 SCAF1 ENSG00000250343 AKAP1-DT ETNK2 RNA5SP477 ENSG00000277427 SPART AGBL3 MCPH1 GNRHR2 ENSG00000271741 ZNF781 NR1D1 PFKFB3-AS1 LOC124903852 UBXN6 ENSG00000237945 RNF141 B3GALT4 OR4D11 STOML1
Z98752.4 ZNF830 CTSV S100A16 A2MP1 CASP9 RNU7-113P STK3 ADGRG1 A2M-AS1 MGC27382 RNA5SP44 PCDHB4 PCDHB8 R3HDM4 DNAAF5 AL138767.2 CUL4B SACK1H CLNS1A ENSG00000237557 GALK2 LIPT2-AS1 AC013356.2 PGAP2
CALM3 TRIOBP LINC02324 TDRD3 TSPEAR-AS1 CABYR MYOM1 VRK3 ENSG00000228918 GTF2F1 ENSG00000256128 ADI1 WDFY3 CD300C ENSG00000271040 ENSG00000279348 NDST2 IKZF4 GRAP2 FRMD4A UTP15 MSH3 USP20 LOC101927588 ENSG00000233575
PIP4P1 LOC105379109 PPFIA1 NBAS ENSG00000230021 AL158211.3 ENSG00000253111 MIR6781 DYNLT4 TSPAN5 AC009133.2 PITPNA STOML2 MKRN3 F13B KICS2 NUP93-DT TAF10 MIPOL1 RAD23B CPXM1 HOXA5 ENSG00000283138 ACTL8 GRAMD2B
LINC00487 CHN1 LOC100506405 FASTKD1 RN7SL382P FBXO16 LEO1 MARCHF10 IKBKE SPRYD7 ARHGAP29-AS1 STAG2 CCDC13 C11orf68 RPS4X CLIP4 AC027373.1 YDJC AL022310.1 TSC22D4 SNORA21 ERBIN NLRP14 CARMIL2 METTL14-DT
ENSG00000228437 ENSG00000253563 SHB MSH6 ENSG00000235810 SF3B5 IGLV3-21 AL512604.3 GCLC ELP4 WDR46 AKT1S1 PCGF3 AC245140.2 GSDMD GNA15 PCDH20 SPDEF LOC105374768 FKBP7 ENSG00000267740 HNRNPR OSCAR OCEL1 CISD3
CYTH2 STIM2-AS1 ZMIZ1 AC117383.1 AKT1 TCEANC2 FAM110A MIR6811 TNFSF12-TNFSF13 TIMM8B NDFIP2 ZNF510 ENSG00000271253 ETV7 DESI1 ENSG00000260233 ENSG00000238221 STPG2 ZNHIT3 SAE1 TRAV8-2 AL049651.2 AOX1 FCRLB PSKH1
TM9SF3 EWSR1 AP000757.2 VGLL4 MIX23 NCKAP1 H3-3A TRMT61A CASKIN2 WDR45 FOXB1 OSBP AC005696.1 ZNF474 ZNF582 IL12RB1 DERA CDH26 LAMB3 SUN2 FLJ46284 RPL9P24 ZNF761 ENTPD6 RNF224
TMEM125 FBXO47 WDPCP SKA2 NLGN1-AS1 ENSG00000170647 BCLAF1 PIP5K1A DUOX2 RPF2P2 CEBPB-AS1 FABP5P3 HYCC1 ENSG00000233509 GAPVD1 CHML STMP1 NFATC2 FUNDC2 PNRC2 MANEAL AL136172.1 ECH1 SLC7A6OS ENSG00000272162
NOP56 ASH1L MYOCD ENSG00000226900 ENSG00000168852 WDR5B WDCP PLEKHM1 INTU TMTC4 USP10 RNU6-880P GSS LINC01348 AC027801.1 SNORD25 AL132765.2 ITGB6 ARRDC1-AS1 LOC729141 TXNDC17 TCEA2 MICB CAPN1-AS1 CERK
NBDY AC011726.3 TAF11 RPL23 RERE RNA5SP152 MAP2K4 SBNO1-AS1 AC027031.2 CDKAL1 KDM4A LINC02026 LOC124900476 ENSG00000256925 ENSG00000280357 LOC124902629 EFCAB6 OTUD6B SATB2-AS1 LINC01703 AATF JMJD6 LYSMD3 RAB43 SMARCAL1
ENSG00000267764 RAB2B AC134043.2 ENSG00000257379 PPP2CA SAP30 SERF2 MRPL58 ENSG00000278050 CIMIP2B ENSG00000251079 ZNF20 KRTAP4-1 SH3BP5L ENSG00000260018 ENSG00000272762 DSG1-AS1 ENSG00000245526 AC020905.1 ZNF324 AC020900.1 SDS MYH9 MRPL30 MTG1
RRP7BP ATAD3C GPD1L AP000350.5 LOC124904546 MYBL1 SLC5A9 MT1X ELOC RORA-AS1 ENSG00000178081 TOP6BL FOXP1 FBLN1 SMC1A MINDY3 WDR82 ZBTB1 ENSG00000260669 ENSG00000149557 PDXDC2P DNMT1 CPLX2 AGPS-DT ZNF92
EPHA5 PRRG2 TZMP1 TMA16 LPGAT1 LRIG2 ENSG00000280057 MTHFS OR7E14P SV2A AC078846.1 DDX11-AS1 PTTG1IP AC015917.2 C5orf63 APOC3 ZC3HC1 ABCG1 ENSG00000243495 ARHGAP4 ATF7 FCHO1 JOSD1 AC068675.1 RBBP8
DHRS11 HSD17B1-AS1 USF1 AC127522.1 LINC01779 DDX6 COA5 MIR4458HG HAUS4 GTF3C5 TCEANC GADL1 STK40 SEMA3A PLEKHG7 ENSG00000234690 AL592494.2 ZNF837 ENSG00000281039 TATDN1 TANC2 NR5A1 AL157884.2 COX5A ENSG00000272523
DPYSL2 SNAP23 PCDHGB5 LINC01411 SYTL5 SLC35E1 ENSG00000270269 AP000879.2 PAGR1 LINC01970 MARCHF9 KIF4A RNMT DDA1 CSTF2T RAB2A ARVCF AC090527.3 ENSG00000273331 POM121 GNPDA1 PGCKA1 NINJ1 PRPF19 ENSG00000256276
AGTPBP1 PDCL3 ANKMY1 ENSG00000242244 DPY30 SPEF1 RBBP7 NR0B2 REEP1 ENSG00000228274 AL353622.2 SELP DAP3 DNAJB11 LIMA1 ENSG00000261886 ENSG00000265342 ENSG00000280035 ZNF217 TMTC2 PTTG1 EEF1A1 TUSC3 SEC61G CSRP1
DERL1 OAF CPN1 ENSG00000244301 MEAK7 AFAP1L2 MALT1 ZNF624 PSMD7 ENSG00000203441 MMAB SCN3A MINDY2-DT ICMT PODXL2 SNORA74C-1 TNFSF15 MAPK12 PASK ZNF703 LOC101927018 TMUB1 TTLL1 FRMD8 ENSG00000231154
ZFYVE1 RNA5SP21 NRAV KANK1 FDPS CILK1 GARRE1 ZZZ3 RNU6-97P SLC25A51 IMMP2L CCDC6 EIF3E ESRP2 MAP9 LOC100419318 DIP2A RFX1 HMGN2 STX1B ZNF37A ENSG00000268864 MAP4K1 KDSR FERMT1
WASF1 KLHL10 MAP2K1 ENSG00000263020 ANGPT1 KIAA0319 ENSG00000246323 KLK6 SLC33A2 GTF2IP12 LIPE GYS1 BCL2L1 CBR1 ENSG00000255054 SLC25A28 RHOU ENSG00000279001 LINC00477 FBXO9 AGPAT3 TJAP1 IGFBP7 SPRY1 ENSG00000258568
TMBIM6 DMTF1-AS1 MRTO4 ENSG00000203497 ADD1 LOC124903031 ENSG00000232044 GSTO1 MIR154 CHCHD2 FBXL19 TMC7 ENSG00000259130 MAP3K5 PARD6G-AS1 ENSG00000268186 APLP2 ZNF57 SAMD14 KPNB1 ENSG00000273724 ROGDI CLDN23 EED H2AC7
RHBDF2 CCL24 TTC39A ENSG00000245750 SLC25A47 EFNB1 MIR6081 H2BC14 SLC41A3 AC010980.1 SGPP1 ENSG00000254687 CFAP61 SLC35E4 CEMIP IGKV2-30 GNG2 SSR4P1 NQO2 KLHL5 LNC-LBCS COA6-AS1 LSM11 MME MIR5197
LINC02724 WDR49 PRR14L GBF1 AC083801.2 USP38 CCDC144NL ZNF674 RN7SL446P RAC2 FANCD2 HOTAIRM1 SEMA6B TUBA4A TNS2 PTPN1 WNT4 UCK2 ENTPD5 CBX3P2 ENSG00000274293 EOLA1 DNAJC10 SEC23IP ENSG00000247324
UBN1 AC004233.2 COX18 TTC41P LINC03065 SCD DSTYK LOC101927609 ACSS3 SNORD51 TMEM50B ENSG00000224916 AL691482.3 SORBS1 RBBP4 ENSG00000225712 SYTL3 HDAC7 LOC101927259 SRSF8 MT-TS1 SNORD84 TCF12 PPP1R2 VIL1
